# immunodeficiency 66

Organism: Mus musculus
Source: Alliance of Genome Resources disease annotations
Evidence codes: IEA electronic annotation

A primary immunodeficiency disease characterized by onset in infancy of recurrent bacterial infections and defective immune cell migration and chemotaxis primarily in neutrophils although other cell types may also be affected that has material basis in homozygous or compound heterozygous mutation in the MKL1 gene on chromosome 22q13.1-q13.2.

Associated genes (1):
- Mrtfa (myocardin related transcription factor A): implicated via orthology, IEA based on MRTFA (Hsa)

Identifier: DOID:0111998
Synonyms: IMD66; MRTFA-RELATED CONDITION
Parent terms: is a autosomal recessive disease; is a primary immunodeficiency disease
